Relations of Homo sapiens TOMM70 in MSigDB transcription factor motif sets, through Pathway Commons

TOMM70 has its expression controlled by ELK1; ESRRA; ETS1; GABPB1; HNF4A; MAFG; NFE2L1; NFE2L2; NR2F2; PITX2; PPARA.